Set: MP_LYMPH_NODE_HYPOPLASIA
Species: Mus musculus
Database: MSigDB 2026.2.Mm, Mammalian Phenotype Ontology
Description: decrease in the number of normal cells in normal arrangement in the lymph nodes, typically resulting in decreased size
Exact source: MP:0008101

Members (36):
Arhgap45, Bcl3, Ccrl2, Cd3g, Cd40lg, Chst3, Ctla4, Cytip, Dock2, Flt3l, Foxn1, Galnt1, Il15ra, Il34, Il7, Il7r, Itgb2, Jak3, Lbr, Lcp2, Myc, Nckap1l, Nedd9, Nfatc3, Prkdc,
Rag2, Sell, Sgpl1, Sit1, Slc35c1, Tnf, Tnfsf13b, Tnfsf15, Trat1, Xrcc5, Zeb1
